# LINC01356

Organism: Homo sapiens
Source: Enrichr library lncHUB lncRNA Co-Expression
Set type: genes whose expression correlates most with the named gene across public RNA-seq samples
Resource: https://amp.pharm.mssm.edu/lnchub/

Genes (100):
- ABHD12B (abhydrolase domain containing 12B)
- AIRE (autoimmune regulator)
- ARID3B (AT-rich interaction domain 3B)
- ATAD3B (ATPase family AAA domain containing 3B)
- C13orf42 (chromosome 13 open reading frame 42)
- C19orf85 (chromosome 19 open reading frame 85)
- CCDC77 (coiled-coil domain containing 77)
- CDC25A (cell division cycle 25A)
- CDX4 (caudal type homeobox 4)
- CFAP95 (cilia and flagella associated protein 95)
- CRIPTO (cripto, EGF-CFC family member)
- DCAF4 (DDB1 and CUL4 associated factor 4)
- DND1 (DND microRNA-mediated repression inhibitor 1)
- DNMT3B (DNA methyltransferase 3 beta)
- DNMT3L (DNA methyltransferase 3 like)
- DPPA2 (developmental pluripotency associated 2)
- DPPA3 (developmental pluripotency associated 3)
- DPPA4 (developmental pluripotency associated 4)
- DPPA5 (developmental pluripotency associated 5)
- FAM9C (family with sequence similarity 9 member C)
- FLVCR1 (FLVCR choline and heme transporter 1)
- FOXH1 (forkhead box H1)
- FRAT2 (FRAT regulator of Wnt signaling pathway 2)
- GBX2 (gastrulation brain homeobox 2)
- GDF3 (growth differentiation factor 3)
- GPR19 (G protein-coupled receptor 19)
- HES3 (hes family bHLH transcription factor 3)
- HESX1 (HESX homeobox 1)
- HHLA1 (HHLA1 neighbor of OC90)
- HMGA1 (high mobility group AT-hook 1)
- HOXB1 (homeobox B1)
- IGF2BP1 (insulin like growth factor 2 mRNA binding protein 1)
- JARID2 (jumonji and AT-rich interaction domain containing 2)
- KHDC1L (KH domain containing 1 like)
- KLF17 (KLF transcription factor 17)
- KLF18 (KLF transcription factor 18)
- KLRG2 (killer cell lectin like receptor G2)
- KTI12 (KTI12 chromatin associated homolog)
- L1TD1 (LINE1 type transposase domain containing 1)
- LIN28A (lin-28 RNA binding posttranscriptional regulator A)
- LIN28B (lin-28 RNA binding posttranscriptional regulator B)
- MAD2L2 (mitotic arrest deficient 2 like 2)
- MAGOHB (mago homolog B, exon junction complex subunit)
- MIXL1 (Mix paired-like homeobox)
- MRS2 (magnesium transporter MRS2)
- NANOG (Nanog homeobox)
- NANOGP8 (Nanog homeobox retrogene P8)
- NLRP2 (NLR family pyrin domain containing 2)
- NLRP7 (NLR family pyrin domain containing 7)
- NODAL (nodal growth differentiation factor)
- NOP2 (NOP2 nucleolar protein)
- NRN1L (neuritin 1 like)
- NUDT15 (nudix hydrolase 15)
- OOEP (oocyte expressed protein)
- ORC1 (origin recognition complex subunit 1)
- PHB2 (prohibitin 2)
- PHC1 (polyhomeotic homolog 1)
- PIF1 (PIF1 5'-to-3' DNA helicase)
- POU5F1 (POU class 5 homeobox 1)
- POU5F1B (POU class 5 homeobox 1B)
- PRDM14 (PR/SET domain 14)
- SALL4 (spalt like transcription factor 4)
- SEPHS1 (selenophosphate synthetase 1)
- SERPINB9 (serpin family B member 9)
- SLC2A14 (solute carrier family 2 member 14)
- SLC2A3 (solute carrier family 2 member 3)
- SLC7A3 (solute carrier family 7 member 3)
- SPSB2 (splA/ryanodine receptor domain and SOCS box containing 2)
- TEAD4 (TEA domain transcription factor 4)
- TERF1 (telomeric repeat binding factor 1)
- TET1 (tet methylcytosine dioxygenase 1)
- TLE7 (TLE family member 7)
- TMSB15B (thymosin beta 15B)
- TNFRSF8 (TNF receptor superfamily member 8)
- TPI1 (triosephosphate isomerase 1)
- TPRX1 (tetrapeptide repeat homeobox 1)
- TRIM60 (tripartite motif containing 60)
- TRIM71 (tripartite motif containing 71)
- TRIM75 (tripartite motif containing 75)
- TRIML2 (tripartite motif family like 2)
- UQCRHL (ubiquinol-cytochrome c reductase hinge protein like)
- USP28 (ubiquitin specific peptidase 28)
- USP44 (ubiquitin specific peptidase 44)
- UTF1 (undifferentiated embryonic cell transcription factor 1)
- VENTX (VENT homeobox)
- VRTN (vertebrae development associated)
- ZFP42 (ZFP42 zinc finger protein)
- ZFP57 (ZFP57 zinc finger protein)
- ZIC3 (Zic family zinc finger 3)
- ZNF157 (zinc finger protein 157)
- ZNF296 (zinc finger protein 296)
- ZNF492 (zinc finger protein 492)
- ZNF589 (zinc finger protein 589)
- ZNF600 (zinc finger protein 600)
- ZNF676 (zinc finger protein 676)
- ZNF723 (zinc finger protein 723)
- ZNF878 (zinc finger protein 878)
- ZSCAN10 (zinc finger and SCAN domain containing 10)
- ZSCAN2 (zinc finger and SCAN domain containing 2)
- ZYG11A (zyg-11 family member A, cell cycle regulator)
